microRNA set: intracellular sodium ion homeostasis (GO:0006883)
Species: Rattus norvegicus
Database: miEAA, GO Annotations indirect mature

microRNAs (1):
- rno-miR-1-3p
